Organism: Homo sapiens
Source: Harmonizome dataset HMDB Metabolites of Enzymes
Set type: metabolite
Association: protein-metabolite associations by manual literature curation
Measurement: association by literature curation

Genes (34):
- APOA1 (apolipoprotein A1)
- APOA4 (apolipoprotein A4)
- APOA5 (apolipoprotein A5)
- APOB (apolipoprotein B)
- APOC3 (apolipoprotein C3)
- APOE (apolipoprotein E)
- CD36 (CD36 molecule (CD36 blood group))
- CEL (carboxyl ester lipase)
- CES1 (carboxylesterase 1)
- CETP (cholesteryl ester transfer protein)
- CPT1A (carnitine palmitoyltransferase 1A)
- CPT1B (carnitine palmitoyltransferase 1B)
- CPT2 (carnitine palmitoyltransferase 2)
- DGAT1 (diacylglycerol O-acyltransferase 1)
- DGAT2 (diacylglycerol O-acyltransferase 2)
- LIPA (lipase A, lysosomal acid type)
- LIPC (lipase C, hepatic type)
- LIPE (lipase E, hormone sensitive type)
- LIPF (lipase F, gastric type)
- LIPG (lipase G, endothelial type)
- LPL (lipoprotein lipase)
- MGLL (monoglyceride lipase)
- MOGAT1 (monoacylglycerol O-acyltransferase 1)
- MOGAT2 (monoacylglycerol O-acyltransferase 2)
- MOGAT3 (monoacylglycerol O-acyltransferase 3)
- MTTP (microsomal triglyceride transfer protein)
- P4HB (prolyl 4-hydroxylase subunit beta)
- PLB1 (phospholipase B1)
- PNLIP (pancreatic lipase)
- PNLIPRP1 (pancreatic lipase related protein 1)
- PNLIPRP2 (pancreatic lipase related protein 2 (gene/pseudogene))
- PNPLA3 (patatin like domain 3, 1-acylglycerol-3-phosphate O-acyltransferase)
- PNPLA4 (patatin like domain 4, phospholipase and triacylglycerol lipase)
- SLC27A1 (solute carrier family 27 member 1)

Set: TG(18:1(11Z)/18:1(9Z)/20:3n6)
Link: http://www.hmdb.ca/metabolites/HMDB49291
